# lateral cell cortex

Organism: Candida parapsilosis CDC317
Source: Gene Ontology annotations
Aspect: cellular component
Evidence codes: IEA electronic annotation

The region directly beneath the plasma membrane of the lateral portion of the cell.

Genes annotated directly (3):
- CDC42 (Rho family GTPase): located in, IEA
- MYO2 (myosin 2): located in, IEA
- SEC6 (SNARE-binding exocyst subunit): located in, IEA

Identifier: GO:0097575
Parent terms: is a cell cortex region; part of lateral part of cell
